Organism: Homo sapiens
Source: TFLink, small- and large-scale evidence (part 2 of 4)

Targets, continued:
CLTB, NDUFB5, CYP20A1, DTX1, XRRA1, HLA-C, MLH3, YARS1, DPP9, ARHGAP28, KIF18A, SLC12A6, DPF3, ADSS2, ZNF503, ADSL, TGFB1, EMX1, FAM161B, IGF1R, TRAV8-1, CDKN1A, GRK3, CHMP4C, FRY,
SETD5, TDP2, ZNF529, ZNF207, DCP2, CCDC9, MNDA, CHST7, FA2H, EFNA3, TM9SF3, PDLIM7, RAD9A, PNN, NFATC1, ZC2HC1A, MEX3D, IGHV1-69, RTKN, PKM, USP3, CXCR4, TMX1, PRSS8, SPNS3,
RBBP9, TMEM247, DHH, PIP4P1, CDR2, ACBD3, AIM2, ABHD17C, CLPB, PPP1R8, PNPO, KDM4C, LCP2, TNFRSF4, CCDC184, DHODH, EXOC3L1, ZNF584, NEIL2, WDR11, PDE4A, SMC5, TBL1X, SYCP3, ERICH6,
DNAAF3, UBQLN4, PSTPIP1, SRBD1, TMUB1, ZMYM3, KAT6A, SPATA32, ZBTB10, RNF111, CPNE3, SMAD5, KCTD9, FAM111B, TEC, RPL27A, PLSCR5, ADA, PIP5K1A, KNSTRN, ATF6B, AHSP, CLIP1, MEMO1, ENKUR,
SLC25A30, ZNF695, IMPA1, MT2A, PRPS1, NME4, TRAPPC6A, NALCN, HS1BP3, FER, A2ML1, MED26, SHISAL2A, CCDC169, RBMX, KRT7, BTBD10, YJEFN3, E2F3, MT1F, SLC7A5, MPI, EIF1AX, GNA15, NT5E,
SVBP, LATS1, TJP1, RANBP2, FBXW11, DUSP4, SRSF9, SCNM1, LRRC28, ZNF14, ZNF83, RPL36, TMEM53, AURKC, USP6, NDUFA2, ZACN, EID2B, C7orf33, HAUS8, COX20, SDF4, THOP1, STXBP3, NEURL2,
KIN, CCL3L1, RPS18, PLAU, CAPN14, SP9, RNF138, RAP2C, PTGER1, GINS2, CUL9, PBX4, DNAJB1, GCHFR, ALG3, TSFM, ZNF660, IL20RB, CCZ1B, SFTPA1, ING4, FBXO33, TMED2, DCLK2, EFNB2,
PIK3R6, IL18, PLAUR, EBF1, CARM1, ENTPD6, RSAD2, ZNF609, PEX12, TRBJ2-3, FHIP2A, CIAO2B, NAP1L4, DNAJC24, PRSS50, HLA-DOB, LLPH, PIK3C2B, FOXRED1, MARK4, PCNX2, FKBP14, DDX49, RELL1, MTDH,
PIP5K1B, MEIS2, RTP3, MATN1, POLR3C, PET117, STX10, TMEM63A, MAPK7, CD300H, IRAK1BP1, GPR137, UBOX5, JDP2, E4F1, PDZD8, ABHD16A, C8orf33, RFXANK, IGHV1-69D, STARD10, FASTKD1, TIMM17B, HLF, ZNF460,
CACNG7, RARS1, PPFIBP1, DCAF10, AKAP7, AK4, ACTN4, NME2, USP21, FRAT1, GTF2B, SGIP1, WDR38, GGCX, CCDC117, FANK1, TAF8, HEATR1, ATAD5, IGHV6-1, MXRA8, SPPL2B, METAP2, PALM3, PGAP6,
RFWD3, IFITM3, UNC13B, CNN2, PGBD3, TTC13, CD83, PRLH, IL4R, RNF187, PAAT, SNRPD2, RPL12, RNF40, TSPAN17, PABPN1, TEX52, AMD1, SH3GL3, MYLK3, RPLP2, SNRNP70, COX19, ARHGAP9, DDR2,
BRD1, BCS1L, PEX19, OXTR, TNFSF13B, DYRK4, DPAGT1, ZNF316, SLCO4C1, WBP1, NIPAL2, GPR146, NDUFA10, SCFD2, MDK, XIAP, DHRS7B, H4C1, KIDINS220, DNAAF9, PLS3, GFM2, IFNL4, SPATS2L, BRME1,
FCHSD2, HLA-DRA, PTPDC1, MRPL43, CUL4A, PEX14, SFRP4, RPL35, TFPI, PRRC2C, GPS1, HSD17B10, SLC27A1, DIABLO, SLC19A3, PIEZO2, BIRC5, CAPNS1, COQ4, IGLV3-27, TNFRSF19, RASD2, UBE2G1, BRD9, KDM3B,
C11orf65, HSPD1, UBL5, BRWD1, TSHZ2, HAT1, ITGB5, RAB18, UTP14A, MSL1, BHLHE40, SNRPA1, CCDC159, VPS26C, TTC39C, RNF181, TLE6, BNIP3, SUGP2, OPA3, SYNE1, TEX47, GON4L, SYNCRIP, C16orf86,
GRIA2, JKAMP, ANAPC11, RCE1, FBLIM1, MYADM, NHLRC2, CHPT1, RABGEF1, SCAF8, PAPOLG, FGFR1, FBF1, ZNF254, GNAZ, CFAP69, HACL2, ME1, CWF19L2, MESD, CCNO, MYOCOS, MCM2, ATP5IF1, BLACE,
CNOT11, CDCA3, FRMD5, LRRC23, KIZ, RAG1, LINC03040, ENOSF1, DDAH2, NPLOC4, GINS3, PRKD3, MAPRE2, XRCC1, RESF1, DNASE1L2, CZIB, STK38L, MAEA, DNAJC10, FCRL6, WDR73, HNRNPF, NANS, HDAC3,
PIGP, EIF2B1, MKNK2, EDNRB, RNF208, EEF2K, PORCN, TIPE1, UBXN2B, SCIMP, GRPEL2, AUH, SYTL3, PARP1, SLC35A5, SMIM18, DONSON, ARIH2OS, HS6ST3, LBHD1, HMGN5, PHB1, LZTR1, GINS4, SLC19A4P,
SMARCA2, POLR1B, COQ2, SCAPER, SNRPC, PTPN18, SLC22A12, FPGT, TRMT1L, BUD23, RPIA, UBE2O, RAB11A, CEP250, GABRA5, PGK1, IFT140, BPNT2, AQP3, CTU1, DOCK6, WSB2, ZNF17, VPREB1, IP6K2,
LLGL2, DENND2D, MARVELD3, TNNT3, SLC16A10, RADX, MPND, C3orf18, HERC3, MAVS, RNPC3, SLC75A1, TSPAN12, DUOXA2, EFCAB14, NHLRC4, PTPRC, ANO7, MAP2K1, SEC24B, GMEB2, ZNF493, TRAJ34, BFAR, TCF12,
RDM1, KDM5B, FADD, CHKA, GCA, METTL5, FLAD1, AMER1, CTSZ, EFR3A, ZNF524, NFKBIZ, LYL1, LMF2, SCAF1, NOA1, NIFK, POLR3B, BBS12, ZIK1, RBM42, IFT81, GNPAT, DUSP14, ASCC1,
PALM, GOLGA2, PTGIR, TRIM11, IQGAP2, TCOF1, RSPO2, ZFP69B, OTOGL, SLC61A1, ZNRF3, ARPC1A, RHEX, UBR7, PUDP, SLC38A1, PRELID2, WDR13, ZBTB14, ERV3-1, TMEM64, MTRNR2L1, FAM174B, SLC44A1, BMF,
AKNA, HACL1, PLA1A, DLGAP5, WHAMM, GRAMD2B, CXCR1, MCEMP1, PI4K2B, NR2C2, NDUFA3, ALDH6A1, POLR3E, SLFN11, RASSF7, PSMB5, ZNF496, PLEKHA3, NRG2, RGL2, STUM, KIF16B, H2AZ1, ZNF345, KIF9,
SLC71A1, SH3BGRL3, CCDC68, ARHGAP33, GTF3C1, ESPN, ZBTB35, RNF115, USO1, SHF, KREMEN1, COL16A1, RFC2, EPHB4, B9D2, TMEM167A, NTRK1, TEAD2, ZNF501, TNFRSF10D, FGF8, RPL23A, DNAJC1, TMEM216, SLC2A8,
LBR, GSTO2, NPHP4, BST2, SENP3-EIF4A1, RPS6KA4, ZNHIT6, INSM2, YBX2, EIF3B, TMEM82, RBM43, LPCAT3, POLR1D, HCN3, PTCHD4, C6orf52, AARSD1, SNX30, FOSL1, GPR15, FRMD4B, CD163L1, TRAJ48, CCDC102B,
CDKN2B, RHOQ, HEG1, DNAJC15, BAX, FGF4, USP47, ETAA1, HES1, TUFM, PRRG4, RIMS4, COPG1, ZNF599, VDAC1, TMC8, AADACL4, SPATA6, MRPS31, ITGA9, MVK, HMCES, CCDC86, SPESP1, ZNF558,
ZNF267, PPP1R7, NTNG1, SLC22A11, LMBR1, CEACAM16, PIERCE2, ATP1B2, PCED1B, CD38, TIMCC, TXNL4A, INIP, KLC3, IFFO1, C3orf80, NEK7, FES, RACGAP1, ZNF85, POU6F2, TRAJ30, CCDC51, SELENOV, LGI3,
EPC1, CBR4, L3HYPDH, IZUMO4, OAZ3, ANP32B, MEAF6, GNL2, PSMG4, TRAJ31, MBD3, HSPA4L, PSMC4, DYNLT2B, EGR3, EIF2B4, ZNF808, OAS1, KAT8, ATP8B2, ARPC2, APBB1, SAPCD2, DENND6B, DR1,
TUBB6, BRD8, KCNH8, FBN1, RAC1, YEATS2, MANBA, ZBED1, RNASEK-C17orf49, CCNE2, UBAP1, TARDBP, LMAN1L, MGME1, VAV3, TLR10, SMU1, LEPROTL1, PLAGL2, ZNF664, DNAJC25-GNG10, RILP, DUSP13B, WDR3, ICAM2,
ELMO2, ABCB8, PAG1, ARMC2, FLOT2, SKAP2, CCDC28A, KIF13B, SDR42E1, ERG28, CCDC13, CLK3, RAB38, FBXO10, GNLY, ZNF852, SRP54, NECAB3, SYS1, SYNJ2BP-COX16, SEMA7A, SPRY4, ATRNL1, CITED4, IGKV5-2,
PRCC, MUS81, ACP2, CASP6, KCTD3, CALB2, ATP8B4, TOM1, ARL6, STMN1, MS4A1, ADGRG1, CNGA4, ZNF260, USP24, VMP1, C5orf47, EED, BCORL1, RECQL4, TARBP1, CCT4, ULK3, GADD45B, CASTOR3P,
ZNF782, GFI1B, NR1H3, OR51E2, MGLL, PABPC4L, ACTR8, EEF1AKMT2, KMO, SURF1, NDUFB4, ZNF248, HYOU1, CLDN16, ERP29, SLC24A1, EPSTI1, HNRNPA3, ADM5, SIKE1, SCAMP5, APCS, CLIC5, CCL15-CCL14, ZDHHC24,
SGO1, ANAPC5, TAF1D, GTSE1, DOP1A, USP40, MTMR6, COX6A1, LIG4, PPP2R1A, GPR155, ZFR, KCTD19, IKZF5, SEC31A, CACNA1E, SNAPC1, BTAF1, ZSCAN31, MUCL1, PRDM1, CEP162, WHRN, ACSF2, ODC1,
TFAM, ZNF589, EIF3L, RDX, TSPAN9, CTPS1, PIP4K2A, PELI3, LPIN1, CTHRC1, RCAN1, GJB2, MYORG, TMEM164, GAN, TAF5, LGR4, YIPF2, HEPACAM2, B3GNT2, LAMC1, SRPRB, FBXO42, RNF220, OFCC1,
NUDT5, VASH2, AMDHD2, RECQL, SLC22A16, FANCE, MS4A13, TIMD4, ACKR3, DPM2, KRTCAP2, SLC30A6, OSBPL3, CHCHD10, ADCK1, SCAMP4, TBC1D10B, SPA17, SWI5, AHCYL2, BCL7C, C1QTNF2, PPP2R3B, TSR1, CFAP43,
GBA2, CCDC138, MFNG, SCAI, TTC32, RARA, IGSF8, POLI, NDUFB11, HHEX, PAK5, OSBPL6, AAAS, NAT14, THAP3, WIPI2, CEACAM20, SPATA4, PSMA3, NINJ2, ATPAF2, WDR1, RASAL3, C2, C2orf42,
KTN1, CCDC146, PTGES3, AJUBA, ENOX2, RPS6KA5, LMO1, TEX14, GEMIN8, ZBTB39, CRYGS, BARD1, NAA25, TRAV13-1, C16orf54, MORC3, PSMD7, PPP4R4, ARHGEF17, MRPL42, MAP3K2, MAP3K3, HOMER3, PPP3CA, XPA,
GPRIN1, CRYBG2, SPATS2, SCARA5, XPOT, FHIP1A, SMARCC1, DAPK3, ATR, GLRX3, PCSK7, C6orf120, STX12, RAPGEF1, EAPP, ABCC10, ZBTB21, TIMM22, L3MBTL2, TASP1, PGM2, PIANP, LINGO1, MROH7, ZNF770,
SSC5D, MRPL33, CENPX, GMPR2, CAVIN3, SETDB2, ZSCAN22, PANX1, COG7, CDK13, PMS2, ACTR5, MISO1, OTUD7A, KCNK13, PEA15, HSPA9, UBE2S, ARHGEF39, LENG8, CEMIP, AP1B1, NSRP1, ATP6V0E1, PRR7,
OSBPL2, PTP4A1, SH3BP5L, CAGE1, ALOX5, RPL39, PRELID3B, TERB1, TSEN15, PDGFA, ZFP14, DEPP1, NCOA2, ZNF775, RAB4A, NGFR, ZNF562, GALNT18, YWHAG, PELI2, SNX8, MPV17, OR7G2, ZNF200, RITA1,
ZNF92, USP10, DRC9, PLK2, CKS1B, KIAA0825, HEATR3, FIS1, PRPF19, PLD2, SF3B3, ICA1L, FAM131C, CYTH3, ASXL1, PLXNA2, TMEM209, TGFB3, ZC3HC1, ARK2N, CLSPN, AKR1D1, TPM4, KIAA1549, RXFP4,
MRPL55, TBCCD1, SFI1, LIPT2, SENP8, TRAFD1, WDCP, RAB39A, ATG4C, MAPRE3, ZNF682, NAB1, SPEF1, DNAAF8, MLXIP, PBX3, PPIL1, NCKAP5L, BSND, ATG4D, CCDC85B, MBD5, MPPE1, UBE2E1, PTPRQ,
LGALS8, CHRNB1, SSRP1, UBE2L5, OST4, RPUSD3, TIAM1, RNF26, LPGAT1, ATF1, GRN, PPA1, DST, GPR15LG, JUP, LEF1, ARF5, ANGPTL4, PIF1, PRNP, COLGALT2, EIF2S1, SDC1, PANK1, EDF1,
PRDX4, MEIG1, SH2D2A, DTHD1, OR1N2, TMEM108, SPAG5, PIM1, ZNF391, PNRC2, BAP1, EMC6, BAD, TMEM126B, MCOLN2, ZSWIM4, PNKP, HOXB5, FAM76B, DPEP2, RANBP3, CBLN3, POU2F3, TOR1A, IGLV6-57,
NR1D2, TMEM106C, NUP88, DDB2, HEBP2, CDK16, DTX3L, RNF223, GPR39, MYH9, RAP1A, BRCA1, CTDSPL2, OTUD5, RMDN1, HSPA5, GPATCH1, NBEA, SUFU, SEMA4F, LMO4, RNMT, TIGD7, CEP295, ZNF253,
SF3A1, ING2, RPRD1B, GNE, CHIC1, BCL2L13, ZNF333, EOLA2, MTREX, MYBBP1A, FAM110B, XXYLT1, EVI2B, SH3KBP1, PAX5, NTN1, ATMIN, AHRR, METTL23, IL17B, UTP4, TGM3, NUP35, TUB, CERS3,
RRP36, NAPB, PYDC1, CDC25C, ZNF213, LCP1, NOM1, MAPK3, RASD1, WFDC9, ANKRD46, LAMA5, RABGGTB, ARCN1, SIK3, FKBP5, SIL1, ZNF764, BMP6, PCSK1, ILF3, GCC2, CCDC187, EIF3F, RYK,
NUMB, TTC16, PIK3R5, XKR6, YPEL1, PATJ, DOK4, FAM185A, ZFP41, HDHD3, NAF1, INTS6L, DTYMK, ECHDC2, PRR13, RNH1, RPS29, VTI1A, WDR6, MTBP, CAMP, SYNGR2, PAFAH1B2, FSTL5, RBM41,
GARS1, LNP1, MEAK7, ITLN2, ZNF628, SERPINB2, FBXL12, PACS1, TXLNG, PCNX1, HCST, SMAP1, CUL4B, SRSF7, MAML1, UBXN2A, TANGO6, VPS36, ZNF439, SCT, CCDC71L, PLEKHA6, FAM227A, E2F6, MAP2K7,
MBNL3, ULK1, DHRS3, PDP1, RGS18, JMY, ICE1, SLC10A7, ADM, SCGB2B2, FAM199X, RGS9BP, IGHMBP2, PIBF1, PCGF3, RBM45, CPSF2, ZNF511-PRAP1, SLC36A1, DHRS9, KIAA1958, ARL10, TIAL1, YIPF5, SANBR,
NID1, PANO1, MBD4, SLC35A1, SAMM50, STPG1, CCL3, ABCC9, PDSS2, EAF1, DGKH, GLI4, PDSS1, ILK, AGTRAP, ADGRD1, MBOAT2, QTMAN, CDC37, PRPF38A, MPST, MDM4, RARB, TMEM214, CRHR1,
SKIDA1, SMC1B, UBTD1, ELOVL1, TIMELESS, KLF15, HIF1AN, EXOC6, SELENOT, DEAF1, DYNLL1, BICRAL, FCF1, IL15, PDGFRA, WASHC2A, FAM168B, TMEM210, SP7, ERN1, ZNF319, MRPS6, GPR88, PTRH1, BTBD18,
BBLN, ZNF878, YJU2, PHKG2, LCA5L, SLC35D4, SHANK1, TDRD15, KDSR, TAFA2, CDCA7L, GABARAPL1, TSPYL2, TMEM37, NCBP3, ERLIN2, NTPCR, EEF1E1, NOC4L, TNIP2, P3H1, SYCE3, H1-4, MED11, TUBA4B,
CLIC1, CTRL, NPAS1, RBFA, TSPAN18, TTK, GPR108, NRP2, TMEM38B, FAAP20, RIOK3, SIRT7, RPH3AL, GTF2A2, ADAP1, NAPA, DKFZp434P228, ATP5MC1, ZNF653, ZNF629, ZNF582, NDUFB2, SPOCK2, UBXN4, CHD1,
RPS10, TSNAX, THBS3, OR2T10, RIMS1, TMEM184C, CLPP, ISOC1, TRIM55, BMP1, ADSS1, CABIN1, ZCWPW1, EEIG1, DMGDH, RIMKLA, SAMHD1, ZNF440, WDPCP, SERINC1, ITFG2, JPH1, KMT2D, DCUN1D1, DBNDD2,
ZNF726, ACSM5, WASHC3, MRPS16, PRRX1, SLC9B1, CRYZL1, MAX, GALNT10, CTNNAL1, TMEM205, FAM167A, MCM7, PURB, FYN, WRAP73, BRMS1, PTPRA, LY75, MERTK, MAP3K8, TEX19, ZNF81, ZNF592, KRT19,
ITGAE, ADIG, MSN, RWDD2A, RPS24, GPT2, FBXL4, MMAB, RPGR, SNX11, PEX39, SRPRA, CILK1, TRIM62, ANKRD16, SEC14L5, FKBP15, BEX4, PRELID1, PRR29, FNBP1L, ANKIB1, CDC34, RNF41, KDM6A,
UCHL5, STAT1, ENGASE, MTRF1, SLC9A1, FAM86C1P, GSKIP, IGLV8-61, DCPS, INPP4A, EVL, MFN1, APOL6, IMPDH2, TGS1, PARVG, CCNT1, GALNT12, UBR3, HEPHL1, KLHL20, BTBD1, TMEM245, ZNF549, NUDT22,
SCARB2, ACOX3, SMPD4, TPT1, KCNAB2, ELMO3, SPAG16, UBE2D1, CISD2, C8orf74, HIGD1A, RPL15, TRAJ54, C5orf46, ADPRS, RIBC1, CDC73, SLC9C2, INHBA, ETV2, SULF2, SYN3, JRK, SLC39A8, PLPPR3,
MRPS26, SAMSN1, OTUB2, OMA1, ATXN7, RPL29, SEPTIN1, MYO3B, SRD5A3, NFAT5, CTH, C1orf74, MR1, OXSR1, DDIT3, SLC35F6, XRCC2, ZZEF1, GPLD1, GJC2, ZNF217, BCL11B, DGCR2, LSM10, PGM1,
UMODL1, FEM1C, FAM220A, COPG2, SS18L1, ENDOV, SYNE2, CKAP2L, RNF170, FKBP7, DTWD1, KLHL17, MMP10, OLA1, STAT4, SGMS2, STK17B, KIT, GPATCH2, GTF3C6, FAAP100, GZF1, C19orf44, DENND2B, PTPN6,
TRMT2B, RP2, MRPL28, PGAM2, ZNF174, ARSG, INTS2, CFAP99, PROX1, ARHGAP19, HM13, NRG4, ZNF335, VCPKMT, WDR48, BCL11A, FBRS, MOB1B, SCP2, BEND4, TMEM242, ABHD6, CPN2, CEP128, PMVK,
DNAH3, NFKBIL1, DUS3L, SCML1, PFN1, ZNF613, COPS7A, FNIP1, FIMP1, RPL8, DHX57, TGFBR2, SNAP23, ATG4B, KHSRP, LRIF1, GALM, PKP4, LMAN2L, NTMT2, ZNF708, PSMA2, LTA, ACTR3, GNG7,
MRM1, PHGDH, MAP3K7, SLC2A10, ULBP3, RRAS2, ATP6V1C1, MAGOHB, BRD2, NCOA6, NLRP1, SNF8, BTBD6, KCNN4, CCT8, AP3M2, GM2A, LRRC2, LARP1, ISLR2, ZNF791, DSN1, MACC1, MTMR11, EGR2,
SLC67A1, NAA15, OXR1, SNAI2, ARHGAP11A, SHPRH, SLC25A39, TMEM87A, CDAN1, PLSCR3, RASSF1, CMC1, TAF10, ZFAND5, TOGARAM2, NAV2, AEN, STAM, KIF4A, RNF149, MROH1, FSIP1, SCAP, ZSCAN29, HDAC11,
GSPT1, CARMIL3, PTRH2, ETV7, BTLA, GNL3L, TCF7, CCDC42, CENPN, CEMIP2, RPN1, NEK6, PPP1R3B, SLC43A2, SH3GL2, AP3S2, DENR, GTSF1, LPP, INO80E, RC3H1, PIP4K2B, RAB8B, FAIM, ING5,
ZNF197, WARS2, CNGA1, CYP1A1, PPP1R11, ENPP2, STX16, TNFAIP2, ZNF586, RUSF1, SNRNP48, QSER1, ARMC7, VRK2, PHB2, FGF22, HERPUD2, ARL14EPL, SH3BP2, ZC3HAV1, SUZ12, LARGE1, EIF1AY, TCEAL1, ZNF396,
ADPRM, ABCA7, PITPNM2, AFG2A, ADIPOQ, HECTD1, SLC30A5, TRAJ52, DICER1, AICDA, LZIC, OCIAD1, FAM107B, CSNK1E, TBC1D10A, A3GALT2, TRIM44, JUND, CCDC22, ARHGAP11B, PCDHGC3, AHCTF1, CHD9, IGKV4-1, QTRT2,
ALDH18A1, LAMTOR4, SSH2, GPR151, PSMC3, KCTD6, PAQR5, CSRP2, SEC61B, DAPP1, CC2D2A, MICOS10-NBL1, ST6GALNAC1, KLHDC2, UQCRC1, TMEM161A, ATIC, RLIG1, GRAMD1B, PLPP3, TUBA4A, METTL27, PLK1, MKRN2OS, OR14A16,
TRAV4, CTRC, ZNF347, ZNF711, AHSA2P, DEPDC5, ZFPM1, APBA1, DCAF5, CLEC2D, TUBE1, TTC33, FAM178B, RPL41, C3orf49, ARSD, HTATIP2, TLE1, ATE1, TRIP10, TMEM14B, IL6R, CYB561A3, FDFT1, MRPS7,
SNRPF, PLA2G4D, SLF1, IFRD1, LCN8, RELB, RUNX1, IL17RA, C3orf38, TSPAN3, DRC12, UBE2D3, SMC1A, PPP1R9B, LSM8, COPS9, BAHCC1, ACTR1B, ACTA2, SLC29A3, KRT18, AARS1, AVIL, PSME1, RBIS,
ALDH9A1, TMOD1, CABYR, USP22, CYBRD1, GPN3, U2AF1L4, TOR1AIP1, VANGL1, AGPAT2, CBFA2T2, GPI, OR10AG1, TGDS, FICD, PRSS23, NEK1, DPYD, NT5C2, MISP3, BEND7, CDCA5, PNPLA5, DTWD2, MFGE8,
CCND2, CCNC, PC, ZNG1E, TRIM68, SMCR8, GSTK1, ZNF668, TECR, IL2RA, ABCA2, FSCN3, RAE1, RFX3, AKAP12, IGHV1-24, TSLIG1, PPP6R2, PAPLN, SUDS3, TP53I11, RPL32, SSH1, DENND3, RAC2,
BAG1, BLOC1S1, CLNK, ATP10D, SIGLEC14, FGGY, RTTN, MFSD2A, OR7C2, SLC25A12, SEMA3F, C1orf226, FCN1, SEPHS1, COMTD1, TAF6, DIP2B, GRIA4, KRI1, NUFIP1, TTBK1, SMAD2, EEF1B2, UBE2K, ADAM19,
ZNF681, SYT12, PRKX, TRAPPC2L, RPL6, YY1, RBPMS, SAMD11, AUP1, PDXK, DIS3, SVIP, KCTD8, TPRG1L, CTXN2, BCL9L, CDC50A, STARD7, UBE2N, WDR70, SLC35F2, NDRG2, PREP, DCLK1, CABLES1,
ENTPD1, MED1, CDH19, ARFGAP1, THUMPD1, SEC61A1, GSTM4, FBL, WDR4, DRC3, PLEKHG2, ADCK2, CCDC121, SERINC3, ITGB3BP, H2AC20, H2BC5, C1QTNF6, RTCB, HPCA, ZNF704, LSM6, MANSC1, EPX, FIGNL1,
PRPF6, LRP6, IGKV2D-30, SDHAF4, EVI5L, DUSP23, IGKV1OR2-108, LOC441493, IKZF2, EXOC3, TMED9, MICAL3, ZNF563, CEMP1, FZD3, CNOT2, PLCL1, TBC1D10C, RGS3, NDUFAF3, LRTOMT, OXLD1, NDOR1, THG1L, ALG8,
ARTN, ZWINT, SLC4A8, CCDC122, NALF1, STK38, SFXN1, PALMD, SMYD3, IL23A, PLEKHH3, TNFRSF13C, RNF183, TMEM54, CCNB1, STRAP, CXADR, MOAP1, POLA1, FTSJ1, H2BC3, NIPSNAP2, ZSCAN21, ARMCX5, PMPCA,
ERAS, TAF6L, HEXA, C19orf38, CALM2, CALHM6, CCDC148, HAS2, PPA2, MVB12A, EHD4, KATNBL1, UTP20, PHF3, A1CF, STK40, BMP10, TBL2, CCDC34, TMEM273, THRSP, CBX4, ABLIM3, HASPIN, KLHDC1,
TNFRSF13B, PAXBP1, TCF23, C16orf96, UBB, ATXN2L, LIAT1, CD79A, LNPEP, CTNS, DLGAP1, ARB2A, KLF2, FST, LMBRD2, ANKRD40CL, FARP2, RPP21, COPB1, PHRF1, PCDHGA11, C9orf85, PPP6R3, PROCA1, APOL3,
TEFM, ZFP69, SYDE2, YPEL3, LARS2, VPS13B, DCAF8, USP20, ZNF596, STX16-NPEPL1, MSRB3, KLHL6, BCL10, MTERF2, TGIF1, ABCC12, MPP7, RRS1, HIPK2, G2E3, TMEM41A, TYRO3, PIGU, ERICH5, GATM,
PSTK, TIMM29, NDUFAF1, ATP5ME, CCDC126, ARFIP2, MAP7D1, TRAJ28, FUT3, IPO4, CD55, KIF3C, NAA35, CFAP91, METTL9, RSPH4A, HACE1, CDCA8, ZNF414, TMEM231, BLOC1S3, CDYL2, MAPK6, ZNF490, APEX2,
IGHJ6, NBL1, LITAFD, CSRNP2, MAP2K3, RNF227, DHCR24, ASPM, LRRC46, CCR7, PAF1, ADRM1, SLC30A4, MSH4, H2AX, TIRAP, CGAS, BRINP2, MAPT, GALNS, MAL, RNF113A, SCML2, NIPBL, C5orf22,
CEP57L1, TERF2IP, EME2, SPATA17, CMTM8, NSUN4, MACIR, RABEPK, PHKA2, TMEM138, DET1, UST, ATG10, TMEM41B, NUGGC, SPATA13, IGLV4-69, STX2, FLYWCH2, IFIT2, GNAT2, PIGS, DNAI2, TMCO1, HACD1,
RAB3D, ZBTB34, MARF1, TNKS, GUCD1, E2F4, RAET1L, PRPF31, RAB14, ZBTB45, CDK2AP2, ZBTB25, SPIN2B, KDM4D, PPHLN1, IL10, NAAA, MRPL13, IL2RG, CACNA1G, ZNF615, MCOLN1, B2M, MINDY3, TMEM243,
TPD52L2, LPIN3, DPF2, POPDC2, NF1, GH1, RING1, SESN1, C15orf40, MAP1LC3B, CARD8, DAAM1, LCN12, CNOT8, BIRC6, HIRIP3, HNRNPLL, CERS5, LHPP, PSPH, ZNF136, MICB, GBF1, LRRC32, ZNF680,
C1GALT1C1, BROX, TRABD, SAMD12, CCNI, FAM3C, SYT11, RSRP1, SLC6A1, ERCC5, SMAD6, ARMC9, ZBTB49, GABRB2, TP53I13, ANAPC2, SLC5A3, NGEF, STEAP1, EMP3, SOS1, ZNF175, ASNSD1, CPEB3, CPD,
SPSB1, SRSF2, GRK7, ZDHHC12, RAB28, ANKH, TOMM40, KLHL8, ENY2, SPTSSA, SNX3, FAM81A, ANGEL1, ATP2A3, ITGA4, AMMECR1L, PIK3CB, PTGIS, CAPN12, CIAPIN1, CMPK2, FKRP, CHURC1, DAD1, MFRP,
EIF5, FCAMR, ZNF438, TRAV17, TPGS2, SH2D7, CPAMD8, SOS2, IGF2R, SDHC, RIGI, DAP3, C14orf93, XPO6, SLC22A15, GLRX, TOMM70, RIOX1, KATNB1, HLA-DMB, VWA7, MPHOSPH6, SNX4, VPS13C, OTOF,
ZNF431, CDK4, EIF3J, NTHL1, FAM162A, RPL18A, CES2, COXFA4, DNAJC28, KLC2, CRY2, NFU1, LSR, CEP72, TRMT13, ECI2, GNB1L, TRPM7, UBE4B, LYSMD4, CATSPER4, NUCLEOLIN, GDI2, LDLRAD4, FAM168A,
MRPL47, VGLL3, CYB5R4, ZDHHC13, TWF1, TTC9, THAP12, STXBP5L, ZC3H4, DNASE1, BLOC1S6, LRRD1, ZNF639, ZNF273, DHX15, LECT2, TBC1D22B, SEC23IP, PRMT6, RPL7A, TMEM256, GCC1, RUFY2, CAPN8, LIPC,
C7orf25, AGBL5, THBS4, MED13, UGT1A1, SMAGP, NSMCE1, NOVA1, TBC1D12, CS, GGNBP2, KIF27, SEMA6A, UROD, THAP2, SLC25A1, SLC39A6, RTL6, STRIP1, BLOC1S5, AADACL3, UBAP1L, ZYG11A, FBXO41, PIH1D2,
GIGYF1, STX6, TXNRD2, RPS15, POLL, ZSCAN10, TEPSIN, TNNI3K, GPBP1, RFLNA, KRTAP5-9, CLDN20, PEX11A, TM9SF4, PDX1, SPATC1, ZFPM2, EIF4B, ZNF526, TSN, ITSN2, LTBP4, ZNF564, DOC2A, ZNF790,
RXRB, CCT7, SPEN, SHLD1, SLC6A6, MSMB, RGS6, SLC2A4, ZFHX3, DVL1, CSE1L, MARVELD1, ABCA5, OFD1, HACD3, HMBOX1, F11, ZNF416, ARHGAP1, UBE3B, ENTPD7, EFTUD2, RGS2, KIAA0930, KIFC2,
RNF214, NEK10, UBA3, PTPRJ, PIGX, PINX1, ZNF134, ADK, PSMA8, TMEM258, DOLPP1, NUTM1, TRAV41, PGGHG, CHD1L, BRCC3, C9orf40, CTRB1, ADAM28, NEU4, VWC2, XAB2, BGLAP, HRAS, DERA,
REM2, AP1S1, TUBGCP3, STAT3, LST1, CCDC27, CDKL1, CYBC1, PPP1R18, MRPS18B, GNB4, SMYD2, ADPGK, GNAI2, ITGAM, DBI, SOCS6, RNF43, ADCY7, BRI3BP, MEF2D, CRX, PPP1R3C, SDC4, TOMM40L,
FCHO1, CAMSAP2, ZCCHC17, BAZ1B, BCL2A1, TNNC1, RMND5A, COMMD8, ANXA4, CXXC1, MTOR, ERGIC2, COL4A3, CLDN6, G3BP2, KCNJ11, TET3, VPS72, OR2L3, CFP, LRPAP1, NMD3, SPECC1L, ZHX2, PRKAR1B,
NUDT3, ICAM1, CALCOCO1, ANKRD36, FANCL, THAP6, IFT57, RERGL, GPSM3, CEP170, C8orf44, DDX52, IGLV3-9, FDXR, OPTN, MTSS1, APOH, SLC25A24, ARID5A, C3orf52, PEAK1, BCAT2, NGF, SHFL, ATP5MC3,
CCDC194, PGM2L1, RPS4X, C1orf105, ZNF432, MINDY1, DKK2, RAN, EPM2A, SLC5A2, FOXK1, SNAPC4, LMNTD2, MARK3, GRHPR, ZSWIM6, TAS1R3, RHO, NUFIP2, RHBDL3, DENND11, MILR1, TRIM41, CCDC92, TOP3B,
UGT3A2, THOC6, TRAJ26, ARHGEF3, TTC9C, DCHS2, BPI, TCTN3, ERCC4, SLC60A2, ZNF600, COPB2, NLK, LRRC58, CWC22, CDHR3, SZT2, GGH, SYK, PDIA6, ANKRD13A, TRIM35, RAD51B, NKAP, PAPSS1,
ANP32A, SPATA31H1, EP400, ELK3, PET100, DYNC1H1, MZF1, BNIP2, ARF3, NAP1L5, MANF, PEX5L, FBLN7, UBLCP1, KCNK1, SPDYE4, LRRC75B, KBTBD3, WDSUB1, UROS, GTPBP2, RPP25L, ELAPOR2, GSTA3, KEAP1,
DDAH1, GLG1, MTRNR2L12, THYN1, KLC4, SLC14A1, IGLV3-25, SPRED3, PSMA6, WDHD1, RSPH1, PSMB2, PHLDA2, SRP72, IQCE, VKORC1, MYOM3, RNASEH1, CHRNA2, UVSSA, RYR3, GOLGA3, CCDC163, ZNF627, SERPINB9,
ATP6V1B2, DEGS1, LTBP2, SYP, DSE, APC2, C5AR2, CORO7, GCNT7, MCUR1, PSMG1, CCDC182, NGDN, NKD1, FBXW5, RRAGD, TULP4, RBMX2, UTRN, COL4A1, FAM170A, REPIN1, KRTAP10-5, CHTOP, ZNF180,
KRT10-AS1, CARNMT1, EEF1D, PLEKHD1, EXOSC1, EVC2, MTG1, DCLRE1A, TIGD1, ATP6V1G1, ZNF774, GK5, TM4SF1, CNDP1, CCDC77, EMC9, RIMOC1, ZFYVE26, HMGB2, SCRIB, POMK, GAD2, SCN4B, DCP1A, PITPNC1,
CHST10, PUM3, OAZ2, LYN, PPIL2, TASOR, IFRD2, IPO9, LYPD6, SOAT2, RPLP1, DPP8, SRSF11, DAGLB, MED6, CFAP221, SPTBN1, STAG2, TESPA1, RPP38, WDR5, PRCP, FNDC11, KLHDC8B, LTV1,
SLAMF6, ESCO2, USP51, PDCD6, MTHFSD, GSTA4, SNW1, PARD3, ZC3H8, ZNF154, PAM16, KAT6B, ARFGAP2, DRC10, OLFML3, GPRASP3, ZFAND6, AP2S1, PTEN, DNAJB5, GUSB, COTL1, GSN, BATF3, PPIP5K2,
ABCG1, LEKR1, DMAC2, POLD2, CIMAP1C, ZC3H14, PTDSS2, ACTN1, IL18R1, CCDC125, LRRC37B, FOXF1, CLHC1, LSM4, HMGN4, ACBD4, LONP1, AKAP1, SETDB1, METTL25, GDPGP1, VWCE, PHF21B, SYNM, MINDY2,
PSMD9, PFAS, RAMP2, CEP19, FNBP4, DPP3, DLGAP4, SAXO1, REXO1, ZFP36L2, VKORC1L1, MRS2, SYT14, MAFA, LYSMD1, TAMM41, PIWIL2, NUBP1, KIAA1614, ENHO, FOXN4, RAPGEF6, TRIQK, MLH1, RGL3,
IRGQ, IPMK, SLC25A4, UPRT, SYT17, SEC24A, RPL10, TTC23L, PRKACA, NME1, PIGW, NOP14, KCNJ14, METTL15, VSIG10, SEC11A, GLYCTK, VASH1, TRAV8-6, PDCD11, VRTN, LIMD2, LRRC9, LPAR5, ABCA3,
CARS2, FDPS, RASSF6, EPG5, MEF2A, SPOCD1, CCDC40, CPNE7, AFMID, TSHZ1, TXNDC15, GPSM2, UBL3, PYGM, ZNF684, NEDD4L, DOCK8, BMP8B, EID3, NYAP1, PCP4, SESTD1, PACC1, RIMBP2, GPNMB,
DNAH8, C2orf76, PRMT5, ACSL4, UBQLN1, NEK11, LRRC49, LIX1, B4GALT6, BHLHA15, PTS, VPS26A, CST9, DVL3, MRPL11, CTIF, ALDH1L1, WDR27, KCNN3, NSD2, ST6GALNAC6, NCKAP1L, CSKMT, FAM120A, MARS1,
TRBJ2-5, EDN1, GZMK, CREB5, MACROH2A1, TRMT112, HS2ST1, CTNNBL1, SRSF1, NMB, CSRP3, FOXO4, VOPP1, PGAP4, MED17, TMEM87B, SIAH2, NAE1, ROM1, ZNF611, CDK17, PLEKHM3, ARFGAP3, NECAP1, HOMEZ,
ELK4, SLC4A5, VAPB, ANAPC13, WIPF1, CSRP1, RPL31, ITPKB, LRRC8A, RGS16, ABRACL, CFAP61, ENO1, DERL3, NBR1, KLHL23, CNPY3, TIGD3, SLC30A9, CFAP97D1, INO80, ATP5MK, STK16, RAB36, CSMD3,
ADGRA3, COX5A, ZNF91, IKZF1, IL23R, CEP89, VGLL2, WDFY1, COA4, ZDHHC18, LEO1, WFDC3, ZSCAN26, CSK, PRKAB2, NSMCE3, IGF2BP3, SPOPL, INTS11, SCAMP2, C6orf47, TMA7, KIAA1671, B4GALT5, RSF1,
MAS1, ZBTB17, CFAP52, CFAP70, FARSA, ARID3B, AFG2B, IQGAP3, UNC93A, CHD8, RAB27B, IGFLR1, DNASE2, COPS4, SNAP47, TRAJ6, FAM222B, DHX29, RSPRY1, SLC39A11, CNIH2, WDR90, MXRA7, ABRAXAS1, FLI1,
KPNA2, FBXL13, AREL1, SOX15, H3C15, TERF2, ZNF441, PIAS2, NUDCD3, FHAD1, POLG2, ORC1, PUF60, FXYD3, USP1, ST3GAL2, MRPL10, SKIL, TRIM56, MFN2, SLAMF1, GATD1, PRR3, AMFR, CRMP1,
PHYKPL, CTNNB1, ALYREF, ERP27, BTK, SCRN2, HSBP1L1, THSD8, HBA1, IL2, ATP5MG, TMEM69, SMLR1, CLASP1, NUBPL, MOGAT3, DBNDD1, ZNF571, TTYH2, GTF2IRD1, ZSCAN25, FARP1, ATP5MF-PTCD1, MTHFS, SPOUT1,
TMEM107, ALDH1A2, NOL10, AMPD1, CMC4, MKI67, PIGG, SLC25A43, ZNF181, FGF14, BCKDHA, ANAPC7, TEX9, EML5, MFSD6, CNOT6L, PLLP, HNRNPA2B1, TLDC2, RIN2, FILIP1L, TMEM35B, EHHADH, IL34, YIPF1,
FAM76A, GGN, JUN, GNAS, TMEM50A, MZT2A, ANKUB1, CTSW, MTMR8, PPID, PLEK, ZNF738, PRKRA, ROBO2, UQCC4, BRMS1L, BRWD3, RER1, MOB1A, SWSAP1, COL28A1, SLC1A1, DGAT2, NUDT4, CD70,
FAM110A, ZER1, GPR55, GATAD2A, LRRC37A, C3orf86P, THEM4, PEPD, F11R, IGKV2-30, RRBP1, MT1X, SLC45A4, TMEM192, MTTP, GYS1, CARF, FZD9, HSPA8, ZC3H15, CCDC174, NUDT1, ZNF672, EFCAB12, MEPCE,
PAX6, NGRN, CHI3L2, PFKFB4, CBX8, SZRD1, PCYT1B, KCTD7, ZSCAN12, SETBP1, N4BP1, TWF2, NR0B2, FOXJ3, EIF2AK3, MRRF, ANKRD35, GCM1, EFR3B, MKRN2, PRPF3, MAP4K4, ART5, RTBDN, SCAMP3,
FMN1, DIO1, MAFB, KYAT3, MAN2B1, HIF1A, ZNF788P, PPM1D, LRAT, TMEM154, CD6, GIPR, UBE2Q2, IGSF10, ZFP91-CNTF, LUC7L2, TONSL, FAM114A1, DNAJB8, ZBTB12, ILRUN, CASTOR1, TECPR2, ST3GAL4, PPFIA4,
GGACT, LRCH3, PDCD7, PCBP1, PKIG, LSS, MTHFD1L, CCDC181, KDM1B, ECRG4, CCDC14, GSTCD, XBP1, AGFG1, HAUS1, NEMF, CREB3, RSPH9, SPDL1, SLC7A6, TRIM61, DNAI3, CCNK, MYC, UFSP2,
CALCRL, RBM4, OSBPL11, FOXO1, ZNF184, CTSS, IFNGR1, MECR, SPN, ASAP1, SERF2, EMC7, ATP6V0D1, CBY2, BTRC, GPR52, PALS1, ERICH3, XYLT1, DOT1L, RAB40C, PSMC2, ACTMAP, PTGER4, CMTR1,
NDUFS8, ACADSB, ALG12, ARHGAP4, MITD1, NRAS, PABPC1, COX6C, CHORDC1, RASL12, SMG9, NHP2, ZSWIM7, RAB22A, SLC7A4, METTL4, GNG13, FOXH1, TRAJ37, UBE2F, CCT5, KCND1, TEAD4, NABP1, TENT5A,
IER3IP1, RNF207, VMA12, ZNF594, LCE2A, KHDC4, PLVAP, MYG1, PARP15, ADRA2B, SRCIN1, PPT2, CPT1C, FBXO6, GEMIN4, ELOB, L3MBTL1, TSSK3, DDX46, TICAM2, TPP2, FBXO24, GNAI1, TBC1D16, RTF2,
GRIK5, CPAP, ASPSCR1, TPM3, RIN3, PDHB, SPATA1, LIN54, RCSD1, INTS6, FNDC3B, RNF34, LACC1, PPP1R35, LGI4, CRY1, ARFIP1, ZNF813, ZNF620, NNT, NUDT17, ZNF721, ANKRD31, PPP5C, EIF3I,
GSTZ1, ECPAS, ADO, MYO1C, NIPSNAP1, GHDC, P4HA2, NUDT16, SMIM29, KDM5C, SLFNL1, RAF1, ATXN7L3B, DLST, COMMD1, DRC5, ZDHHC17, PEX11G, CCDC3, QRICH1, ART3, ZKSCAN3, NARF, MIMS1, CTNNBIP1,
NAA40, TAFAZZIN, FLNB, CACNA1D, CHST13, SLC4A1AP, ZNF667, TTC22, SAXO6, C15orf61, TOX, NIPAL3, KIF3B, GTF2H2C, NABP2, PILRB, CLUH, PBDC1, ERICH4, USP44, MTPN, HNRNPA1, AK7, ACOT11, SNAI3,
RHEBL1, ZNF644, C2orf92, NUDCD1, LYSMD3, FDX2, TRBV13, TMED7, BCL3, TRIM14, PGAM1, MTMR14, NKRF, SUPT16H, ZNF792, STX8, PXMP4, NR2C1, BICRA, RTN4RL2, PRIM2, C9orf43, APOBEC3B, KRT81, CACNB1

Transcription factor: POU2F2 (POU class 2 homeobox 2)
